# endoplasmic reticulum tubular network membrane organization

Organism: Homo sapiens
Source: miEAA, miRPathDB GO Biological process mature

microRNAs (1):
hsa-miR-221-3p
